# Renal Tubular Disorder

Organism: Homo sapiens
Source: Enrichr library GeDiPNet 2023
Set type: genes associated with a disease
Resource: http://gedipnet.bicnirrh.res.in/

Genes (33):
PHEX, INS, HYMAI, MT-TN, ABCC8, COX8A, CLCNKB, FASTKD2, MT-TS1, COX6B1, PDX1, KCNJ11, PEX19, COX10, SCO1, SLC2A2, STAT3, PLAGL1, COA8, KYNU, COX20, EIF2AK3, ATP7B, COL4A5, KCNJ10,
SLC34A3, PET100, CTNS, TACO1, GCK, MMUT, COX14, ZFP57
